# OCIAD1

Organism: Homo sapiens
Source: Enrichr library BioPlex 2017
Set type: proteins that physically interact with the named protein or belong to its complex
Resource: http://bioplex.hms.harvard.edu/

Genes (11):
- AKAP14 (A-kinase anchoring protein 14)
- CLU (clusterin)
- CPVL (carboxypeptidase vitellogenic like)
- EXOC8 (exocyst complex component 8)
- GNAS (GNAS complex locus)
- GNAT2 (G protein subunit alpha transducin 2)
- IPPK (inositol-pentakisphosphate 2-kinase)
- LPAR1 (lysophosphatidic acid receptor 1)
- RGL4 (ral guanine nucleotide dissociation stimulator like 4)
- SYCE3 (synaptonemal complex central element protein 3)
- UST (uronyl 2-sulfotransferase)
